X-linked ichthyosis
Xenopus laevis, Alliance of Genome Resources disease annotations

An ichthyosis that is characterized by a build-up of scales on the skin, typically on the back of the neck and trunk resulting from skin cells that do not properly separate from the outermost surface of the skin, and has material basis in X-linked recessive mutation or deletion of the STS gene on chromosome Xp22.

Identifier: DOID:1700
Synonyms: sex-linked ichthyosis; SSDD; Steroid Sulfatase Deficiency; STS deficiency; STS-RELATED CONDITION; STS-RELATED DISORDERS
Parent terms: is a X-linked recessive disease; is a ichthyosis; is a steroid inherited metabolic disorder; is a Genetic Skin Diseases
Evidence codes: IEA electronic annotation

Associated genes (1):
- sts.S (steroid sulfatase S homeolog): implicated via orthology, IEA based on STS (Hsa)
